# nuclear polyadenylation-dependent rRNA catabolic process

Organism: Dictyostelium discoideum
Source: Gene Ontology annotations
Aspect: biological process
Evidence codes: IBA biological aspect of ancestor

The chemical reactions and pathways occurring in the nucleus and resulting in the breakdown of a ribosomal RNA (rRNA) molecule, including RNA fragments released as part of processing the primary transcript into multiple mature rRNA species, initiated by the enzymatic addition of a sequence of adenylyl residues (polyadenylation) at the 3' end the target rRNA.

Genes annotated directly: involved in, IBA (7):
- DDB_G0271100 (hypothetical protein)
- DDB_G0271832 (hypothetical protein)
- DDB_G0276783 (hypothetical protein)
- DDB_G0280251 (hypothetical protein)
- DDB_G0291310 (hypothetical protein)
- DDB_G0292692 (hypothetical protein)
- exosc10 (3'-5' exonuclease)

Identifier: GO:0071035
Parent terms: is a nuclear RNA surveillance
